RNA-binding protein and cell line: BUD13 K562
Species: Homo sapiens
Database: ENCODE eCLIP, as collected in the RBP Gene Set Collection v1.0
Content: genes whose RNA carries reproducible eCLIP peaks of the protein in the named cell line

Bound RNAs (3492):
AAAS, AAMP, AARS1, AARS2, AARSD1, ABCA11P, ABCA13, ABCA2, ABCA7, ABCB10, ABCB6, ABCB8, ABCC1, ABCC4, ABCD4, ABCE1, ABCF2, ABCF2-H2BK1, ABCF3, ABHD14A-ACY1, ABHD16A, ABHD17A, ABHD3, ABHD5, ABL1,
ABTB1, ACAA1, ACACA, ACAD10, ACADVL, ACAP2, ACAP3, ACAT1, ACBD3, ACBD4, ACCS, ACIN1, ACLY, ACO2, ACRBP, ACSL1, ACSM3, ACSS2, ACTB, ACTG1, ACTN4, ACTR1B, ACTR5, ACTR8, ACVR2B,
ACY1, ADAM10, ADAM17, ADAM9, ADAMTS14, ADAMTSL4, ADAR, ADARB1, ADAT2, ADCK5, ADCY7, ADD2, ADGRE5, ADIRF, ADPRS, ADSL, ADSS2, AEN, AFDN, AFF1, AFF4, AFG2A, AFG2B, AFG3L2, AFMID,
AFTPH, AGAP1, AGAP3, AGAP6, AGK, AGO1, AGO2, AGO3, AGPAT2, AGPAT3, AGRN, AHCTF1, AHCY, AHCYL1, AHI1, AHNAK, AIRIM, AKAP1, AKAP10, AKAP17A, AKAP8, AKAP8L, AKAP9, AKNAD1, AKR1A1,
AKR1C2, AKR7A2, AKT1, AKT2, ALAS2, ALDH16A1, ALDH2, ALDOA, ALG13, ALG3, ALKBH6, ALOX5, ALS2, ALYREF, AMBRA1, AMD1, AMFR, AMPD2, AMT, ANAPC10, ANAPC16, ANAPC2, ANAPC5, ANAPC7, ANGPT1,
ANK1, ANK3, ANKFY1, ANKHD1, ANKHD1-EIF4EBP3, ANKLE2, ANKMY2, ANKRA2, ANKRD10, ANKRD11, ANKRD12, ANKRD13C, ANKRD13D, ANKRD17, ANKRD23, ANKRD27, ANKRD28, ANKRD36, ANKRD36B, ANKRD36C, ANKRD39, ANKRD52, ANKS3, ANKS6, ANKZF1,
ANO6, ANO8, ANO9, ANP32A, ANP32B, ANP32E, ANTKMT, ANTXR2, ANXA11, ANXA2, ANXA7, AP1G1, AP1G2, AP2A1, AP2A2, AP2B1, AP2M1, AP3D1, AP5Z1, APBA2, APBB3, API5, APLP2, APOC1, APRT,
APTX, AQP1, AQR, ARAF, ARAP1, ARF1, ARF5, ARFGAP1, ARFGAP2, ARFGEF1, ARFGEF2, ARFIP2, ARFRP1, ARG2, ARGLU1, ARHGAP12, ARHGAP17, ARHGAP19, ARHGAP19-SLIT1, ARHGAP21, ARHGAP22, ARHGAP27P1-BPTFP1-KPNA2P3, ARHGAP33, ARHGAP35, ARHGAP4,
ARHGAP6, ARHGDIA, ARHGEF1, ARHGEF10, ARHGEF12, ARHGEF19, ARHGEF2, ARHGEF7, ARID1A, ARID2, ARID3A, ARID4A, ARID4B, ARIH2, ARL6IP4, ARL8A, ARMC8, ARMCX3, ARMH4, ARPC2, ARPC4, ARPC4-TTLL3, ARPC5, ARPC5L, ARRB1,
ARRDC3, ARRDC4, ARVCF, ASAP3, ASB1, ASB3, ASIC4, ASPSCR1, ASXL1, ATAD2, ATAD2B, ATAD3A, ATAD3B, ATF2, ATF4, ATF6, ATF6B, ATF7IP, ATF7IP2, ATG16L1, ATG16L2, ATG2A, ATG2B, ATG4B, ATG7,
ATG9A, ATIC, ATL3, ATN1, ATP11A, ATP11B, ATP13A1, ATP13A3, ATP1A1, ATP1B3, ATP2A2, ATP2A3, ATP2B4, ATP2C1, ATP5F1A, ATP5F1B, ATP5F1D, ATP5MF, ATP5MF-PTCD1, ATP5PO, ATP6AP1, ATP6V0A1, ATP6V0A2, ATP6V0B, ATP6V0C,
ATP6V0D1, ATP6V1B2, ATP6V1E1, ATP6V1G2-DDX39B, ATP8B2, ATP8B3, ATPAF2, ATR, ATRX, ATXN2, ATXN2L, ATXN7L2, ATXN7L3, AUP1, AURKA, AURKAIP1, AURKB, AVL9, AXIN1, AZIN1, B2M, B3GAT3, B4GALNT1, B4GALNT4, B4GALT2,
B4GALT3, B4GALT5, BAG1, BAG4, BAG6, BAHCC1, BAHD1, BAIAP2L1, BANP, BAP1, BAZ1A, BAZ1B, BAZ2A, BBC3, BBS4, BBX, BCAP31, BCCIP, BCKDK, BCL2L12, BCL2L2, BCL2L2-PABPN1, BCL7A, BCL7B, BCLAF1,
BCOR, BCR, BDP1, BECN1, BEX4, BHLHE40, BICD2, BICRA, BIRC2, BIRC5, BIRC6, BIVM-ERCC5, BLMH, BLOC1S5-TXNDC5, BLTP2, BLTP3A, BLVRA, BLVRB, BMP1, BMS1, BOD1L1, BOP1, BORA, BPTF, BRAT1,
BRD2, BRD4, BRD7, BRD8, BRD9, BRF1, BRWD1, BSCL2, BSDC1, BSG, BTAF1, BTF3, BTG3, BUB1, BUB3, BUD23, BZW2, C11orf24, C19orf48P, C1orf159, C1orf174, C1orf35, C1orf52, C1QBP, C1QTNF12,
C22orf39, C2CD2L, C2orf42, C2orf69, C6orf89, CA8, CABIN1, CACTIN, CAD, CALM2, CALM3, CAMK2G, CAMSAP1, CAP1, CAPN1, CAPN10, CAPN15, CAPN2, CAPN7, CAPRIN2, CARD8, CARD9, CARM1, CARS2, CASC3,
CASKIN1, CASP2, CASS4, CAT, CBFA2T2, CBFA2T3, CBS, CBX1, CBX4, CC2D1A, CC2D1B, CCAR1, CCAR2, CCDC102B, CCDC12, CCDC136, CCDC137, CCDC144NL, CCDC174, CCDC180, CCDC22, CCDC43, CCDC47, CCDC57, CCDC6,
CCDC88B, CCDC88C, CCDC9, CCHCR1, CCNB1, CCND3, CCNDBP1, CCNF, CCNG1, CCNH, CCNL1, CCNL2, CCNT1, CCS, CCT2, CCT3, CCT7, CD151, CD164, CD2AP, CD58, CD63, CD69, CD81, CDAN1,
CDC14A, CDC16, CDC20, CDC23, CDC25A, CDC25B, CDC25C, CDC27, CDC34, CDC37, CDC37L1, CDC42, CDC42BPA, CDC42SE1, CDC45, CDC5L, CDC73, CDCA2, CDCA3, CDCA4, CDCA8, CDCP1, CDK1, CDK10, CDK11A,
CDK11B, CDK12, CDK13, CDK16, CDK17, CDK2, CDK2AP2, CDK5RAP2, CDK5RAP3, CDK9, CDKAL1, CDT1, CDV3, CDYL, CEBPZ, CELF1, CENATAC, CENPA, CENPB, CENPC, CENPE, CENPL, CENPM, CENPO, CENPT,
CENPU, CENPV, CENPX, CEP104, CEP152, CEP192, CEP20, CEP250, CEP295, CEP350, CEP44, CEP68, CEP70, CEP72, CEP83, CEP85, CEPT1, CERCAM, CERS2, CETN3, CHAF1A, CHAF1B, CHASERR, CHCHD1, CHD1,
CHD1L, CHD2, CHD3, CHD4, CHD7, CHD8, CHD9, CHERP, CHID1, CHKA, CHKB, CHKB-CPT1B, CHMP2A, CHMP4BP1, CHORDC1, CHTF18, CIAO1, CIAO2A, CIAO3, CIC, CIRBP, CIRSR, CISH, CIT, CITED2,
CIZ1, CKAP5, CKB, CLASP1, CLASRP, CLCC1, CLCN3, CLCN6, CLCN7, CLINT1, CLK1, CLK2, CLK3, CLK4, CLN3, CLPB, CLPX, CLSPN, CLSTN3, CLTC, CLUH, CMIP, CMTR1, CNDP2, CNKSR3,
CNNM3, CNOT1, CNOT12, CNOT2, CNOT3, CNOT4, CNOT6, CNOT9, CNTRL, CNTROB, COASY, COG1, COG3, COG4, COG5, COG7, COL18A1, COLGALT1, COMMD3, COMMD3-BMI1, COMT, COP1, COPA, COPB1, COPB2,
COPE, COPG1, COPS3, COPZ1, COQ8A, CORO1B, CORO1C, CORO7, CORO7-PAM16, COX19, COX5B, COX7A2, COX7B, CPEB1, CPED1, CPNE1, CPNE7, CPOX, CPSF1, CPSF4, CPSF6, CPSF7, CPZ, CRACR2B, CRAMP1,
CRBN, CREB3L2, CREBBP, CREBZF, CRELD1, CRIPT, CRKL, CROCCP2, CRY2, CRYZL1, CS, CSNK1A1, CSNK1D, CSNK1E, CSNK1G2, CSPG4P11, CSPP1, CSRNP1, CTBP1, CTC1, CTNNA1, CTNNB1, CTNNBL1, CTNND1, CTPS1,
CTSA, CTSB, CTTN, CTU2, CUL1, CUL2, CUL7, CUTA, CUX1, CWC15, CWC22, CWC25, CWC27, CWF19L2, CXXC1, CXXC5, CYB561D1, CYB5A, CYB5R1, CYBA, CYC1, CYCS, CYREN, CYRIB, CYTH1,
CYTH2, DAGLB, DANCR, DAP, DAPK1, DAPK3, DARS1, DAZAP1, DBF4, DBF4B, DBN1, DCAF11, DCAF15, DCAF4, DCAF6, DCAF8, DCP1A, DCTN1, DCTN4, DDB1, DDB2, DDI2, DDIT4, DDOST, DDR1,
DDRGK1, DDX1, DDX10, DDX11, DDX12B, DDX17, DDX20, DDX21, DDX23, DDX27, DDX39A, DDX39B, DDX3X, DDX41, DDX42, DDX46, DDX49, DDX5, DDX50, DDX51, DDX52, DDX54, DDX55, DDX56, DDX6,
DEAF1, DECR2, DEF8, DELE1, DENND1A, DENND4B, DENND4C, DENND5A, DERL1, DFFA, DGAT1, DGCR11, DGCR2, DGCR8, DGKD, DGKQ, DGKZ, DHCR7, DHPS, DHRS2, DHRS3, DHTKD1, DHX16, DHX30, DHX33,
DHX34, DHX35, DHX36, DHX38, DHX9, DIAPH3, DIDO1, DIP2A, DIP2B, DIS3, DKC1, DLEU2, DLG1, DLG5, DLGAP1-AS2, DMAP1, DMD, DMPK, DMTN, DMXL1, DNAAF5, DNAJA2, DNAJA3, DNAJB1, DNAJB11,
DNAJB6, DNAJC11, DNAJC19, DNAJC5, DNAJC6, DNAJC7, DNAJC8, DNAJC9, DNASE1L2, DNHD1, DNM1, DNM1L, DNM2, DNMT1, DNMT3B, DNPH1, DNTTIP2, DOCK11, DOCK2, DOCK6, DOK3, DONSON, DOT1L, DPAGT1, DPF2,
DPH1, DPH7, DPM2, DPP7, DPP8, DPP9, DPY30, DRC4, DROSHA, DSTN, DTL, DUS1L, DUS2, DUS3L, DUSP1, DUSP12, DUSP13A, DUSP13B, DUSP8P5, DVL1, DVL2, DVL3, DXO, DYNC1H1, DYNC1I2,
DYNC1LI1, DYNC1LI2, DYNC2I1, DYNC2I2, DYRK1A, DYRK3, E2F1, E2F2, E2F4, E4F1, EBP, ECHDC1, ECI1, ECI2, ECPAS, ECT2, EDC3, EDC4, EDEM1, EEF1A1, EEF1AKMT2, EEF1D, EEF1E1, EEF1E1-BLOC1S5, EEF2K,
EEIG1, EEIG2, EFTUD2, EGFL7, EGFL8, EHBP1L1, EHMT1, EHMT2, EIF1, EIF1AD, EIF1AX, EIF2AK1, EIF2B1, EIF2B3, EIF2B4, EIF2B5, EIF2D, EIF2S2, EIF3B, EIF3D, EIF3F, EIF3G, EIF3K, EIF3L, EIF3M,
EIF4A2, EIF4A3, EIF4ENIF1, EIF4G1, EIF4G3, EIF4H, EIF5B, ELAC2, ELF2, ELF4, ELK1, ELL, ELL2, ELOVL1, ELP1, ELP2, ELP6, EMC1, EMC3, EMD, EME1, EME2, EML2, EML3, EMP3,
EMSY, ENGASE, ENO1, ENO2, ENOSF1, ENTPD4, ENTPD6, EOLA2, EP300, EP400, EP400P1, EPB41, EPB41L4A-AS1, EPC1, EPC2, EPCAM, EPHB4, EPHX2, EPIC1, EPOR, EPPK1, EPS15, EPS15L1, EPS8L2, ERBIN,
ERC1, ERCC1, ERCC2, ERCC3, ERCC5, ERCC6, ERCC6L2, ERGIC3, ERI3, ERLIN1, ERMAP, ERO1B, ESPL1, ESPN, ESRRB, ESS2, ESYT1, ESYT2, ETF1, ETFA, ETFB, ETNK1, EVL, EWSR1, EXD3,
EXO1, EXOC1, EXOC4, EXOC7, EXOSC10, EXOSC2, EXOSC4, EXOSC8, EXOSC9, EXT2, EYA3, EZH1, EZH2, F11R, FAAP100, FADS3, FAF2, FAH, FAM117A, FAM120A, FAM120B, FAM133B, FAM135A, FAM13A, FAM13B,
FAM178B, FAM193A, FAM193B, FAM199X, FAM20B, FAM219B, FAM3A, FAM53C, FAM76B, FAM78A, FAM91A1, FANCA, FANCD2, FANCG, FANCI, FANCL, FASN, FASTK, FASTKD4, FAU, FAXDC2, FBH1, FBL, FBRS, FBRSL1,
FBXL13, FBXL20, FBXL5, FBXO11, FBXO30, FBXO31, FBXO34, FBXO42, FBXO44, FBXO7, FBXO9, FBXW5, FCGR2A, FCGR2C, FCHO1, FCHO2, FCHSD1, FDFT1, FDXR, FECH, FERMT3, FGFR3, FHIP2B, FHOD1, FIBP,
FKBP15, FKBP2, FKBP4, FLCN, FLII, FLNA, FLNC, FLOT2, FLVCR1, FMC1-LUC7L2, FNBP4, FNDC3B, FNIP1, FOS, FOXM1, FOXRED1, FRG1HP, FRMD8, FRRS1, FRYL, FTH1, FTL, FTSJ1, FTSJ3, FUBP1,
FUBP3, FUNDC2, FURIN, FXR2, FYB1, FYCO1, FZR1, G2E3, G3BP1, G3BP2, GAB3, GABARAPL1, GABARAPL2, GABBR1, GABPB1-AS1, GABRE, GADD45A, GAK, GALNT12, GALNT7, GALT, GANAB, GAPVD1, GAR1, GARRE1,
GARS1, GARS1-DT, GART, GAS5, GAS6, GATA1, GATA2, GATA2-AS1, GATAD1, GATAD2A, GATD1, GBA2, GBF1, GCAT, GCN1, GDA, GDF15, GDI1, GEMIN5, GET4, GFI1B, GFOD3P, GFPT1, GFUS, GGA2,
GGA3, GGT7, GIGYF1, GIPR, GIT2, GK5, GLB1, GLS, GLUD1P3, GLUL, GLYR1, GMPPA, GMPR, GNAI3, GNB1, GNB1L, GNB2, GNL2, GNL3L, GOLGA2, GOLGA3, GOLGA4, GOLGA5, GOLGA7, GOLGA8A,
GOLGA8B, GON4L, GOPC, GORASP1, GORASP2, GOSR1, GPAA1, GPAT4, GPATCH2L, GPATCH8, GPBP1, GPBP1L1, GPCPD1, GPI, GPR107, GPR108, GPR162, GPR78, GPS1, GPS2, GRAMD1A, GRAP2, GRHPR, GRINA, GRIPAP1,
GRK2, GRK6, GRN, GRPEL2, GRSF1, GRTP1, GSE1, GSK3A, GSR, GSS, GSTK1, GSTP1, GTF2A1, GTF2F1, GTF2H2, GTF2H4, GTF2IP14, GTF2IRD1, GTF3A, GTF3C1, GTF3C2, GTF3C5, GTPBP1, GTPBP2, GTPBP3,
GTPBP4, GTPBP6, GUK1, GUSB, H1-2, H1-5, H2AZ1, H2AZ2, H2BC11, H3-3A, H3-3B, H3C4, HACD3, HACE1, HACL1, HADHA, HAGHL, HARS1, HARS2, HAUS3, HAUS5, HAUS7, HAUS8, HAX1, HBE1,
HBG1, HBG2, HBP1, HBS1L, HCFC1, HDAC1, HDAC10, HDAC2, HDAC3, HDAC5, HDAC6, HDAC7, HDDC2, HDGF, HDGFL2, HDLBP, HEATR1, HECTD1, HECTD3, HECTD4, HEIH, HELZ, HEMK1, HEPH, HERC1,
HERC2, HERC2P2, HERC2P3, HERC2P9, HERPUD1, HES1, HES4, HEXA, HGS, HHEX, HIF1A, HINT1, HIP1R, HIPK1, HIRA, HIVEP1, HJURP, HK2, HLTF, HMBS, HMG20B, HMGA1, HMGB1, HMGB2, HMGCL,
HMGCR, HMGCS1, HMGN1, HMGN2, HMGN5, HMGXB3, HMGXB4, HMMR, HMX3, HNRNPA1, HNRNPA3, HNRNPAB, HNRNPDL, HNRNPH1, HNRNPH3, HNRNPK, HNRNPL, HNRNPLL, HNRNPM, HNRNPU, HNRNPUL1, HNRNPUL2, HNRNPUL2-BSCL2, HOOK3, HOXB2,
HPRT1, HPS1, HPS4, HROB, HSD17B11, HSF1, HSF4, HSP90AA1, HSP90AB2P, HSP90B1, HSPA5, HSPA9, HSPB1, HSPD1, HSPG2, HTATSF1, HTRA2, HTT, HUWE1, HYOU1, IARS1, ICAM5, ICE1, ID1, IDH1,
IDH2, IDH3G, IDUA, IER3, IFRD2, IFT122, IFT172, IGF2BP1, IGF2R, IGFL2-AS1, IK, IKBKB, IKZF5, IL17RC, ILF2, ILF3, ILK, ILKAP, IMMT, IMPDH1, IMPDH2, INF2, ING3, INO80B, INO80B-WBP1,
INPP5B, INPP5E, INPPL1, INSIG1, INTS1, INTS10, INTS11, INTS15, INTS3, INTS6, INTS7, INTS8, IP6K2, IPO11, IPO5, IPO9, IQCB1, IQGAP3, IQSEC1, IQSEC2, IRAK1, IREB2, IRF2BP2, IRF7, IRF9,
ISCU, ISG20L2, ISL2, ISOC2, IST1, ISY1, ISY1-RAB43, ISYNA1, ITGA5, ITGAV, ITM2B, ITPR3, ITPRID2, IVNS1ABP, IWS1, JADE1, JAG2, JAK1, JAK2, JARID2, JMJD7, JMJD7-PLA2G4B, JMJD8, JPT1, JTB,
JUP, KANSL1, KANSL3, KAT2A, KAT6A, KAT7, KAT8, KBTBD11-OT1, KBTBD2, KCNH2, KCNIP2, KCNMB3, KCTD2, KCTD3, KDELR1, KDELR2, KDM1A, KDM2A, KDM2B, KDM3A, KDM3B, KDM4A, KDM4B, KDM4C, KDM5B,
KDM5C, KDM6A, KDM6B, KHDC4, KHDRBS1, KHSRP, KIAA0232, KIAA0319L, KIAA1191, KIDINS220, KIF13A, KIF14, KIF18B, KIF1B, KIF1C, KIF20A, KIF21A, KIF22, KIF23, KIF2C, KIF4A, KIF5A, KIF5B, KIFC1, KIFC2,
KIFC3, KIZ, KLC1, KLC2, KLF3, KLF6, KLHDC10, KLHDC2, KLHDC3, KLHL17, KLHL20, KLHL21, KLHL24, KLHL36, KMT2A, KMT2B, KMT2C, KMT2D, KMT2E, KMT5A, KMT5B, KMT5C, KNL1, KNOP1, KNTC1,
KPNA1, KPNA2, KPNA6, KPNB1, KRIT1, KRT19, KRT8, KRT8P39, KSR1, KXD1, KYAT1, L3MBTL1, LAMA5, LAMB1, LAMTOR5, LARP1, LARS1, LAS1L, LCOR, LDB1, LDHA, LDLR, LDLRAP1, LDOC1, LENG8,
LEPR, LEPROT, LEPROTL1, LETM1, LGALS8, LGR4, LIG1, LIMA1, LIMD1, LIME1, LIMK2, LIN54, LIN7B, LINC01089, LINC01203, LINC01597, LINC01606, LINC01666, LINC01667, LINC02405, LLGL2, LMAN1, LMAN2, LMBR1, LMBR1L,
LMF2, LMLN, LMNA, LMO2, LONP1, LPCAT1, LPCAT4, LPIN1, LPIN2, LPIN3, LRBA, LRCH1, LRCH4, LRIG2, LRP5, LRP6, LRPAP1, LRRC40, LRRC45, LRRFIP1, LRRFIP1P1, LRSAM1, LRWD1, LSM14B, LSM7,
LSS, LTBP4, LTBR, LTN1, LUC7L2, LYAR, LYL1, LYN, LYPLA1, LYPLA2, LZTR1, LZTS2, M6PR, MACF1, MACROH2A1, MAD1L1, MAD2L1BP, MAD2L2, MADD, MAEA, MAGEB17-AS1, MAGED2, MALSU1, MAN1B1, MAN2A1,
MAN2A2, MAN2C1, MAP1A, MAP1B, MAP2K2, MAP2K5, MAP2K7, MAP3K10, MAP3K11, MAP3K2, MAP3K20, MAP3K4, MAP3K6, MAP3K7, MAP3K8, MAP4, MAP4K2, MAP4K3, MAP4K4, MAP7D1, MAPK1, MAPK12, MAPK14, MAPK1IP1L, MAPK3,
MAPK8IP3, MAPKAPK5, MAPRE3, MARCHF3, MARCHF6, MARCHF7, MARF1, MARK2, MARK3, MARS1, MAST2, MASTL, MAT2A, MATCAP1, MAU2, MBD1, MBD4, MBD6, MBNL1, MBOAT1, MBTPS1, MCEE, MCM10, MCM3, MCM3AP,
MCM3AP-AS1, MCM4, MCM5, MCM7, MCM8, MCRS1, MDC1, MDH1, MDH2, MDK, MDM2, MDM4, MDN1, MECP2, MECR, MED1, MED13L, MED15, MED16, MED17, MED24, MED25, MED28, MED6, MEF2D,
MEGF6, MEIS2, MELK, MEN1, METAP1, METTL13, METTL22, METTL25B, METTL26, METTL2B, MFGE8, MFN1, MFN2, MFSD8, MGA, MGAT4B, MGRN1, MIA3, MIB1, MIB2, MICA, MICALL2, MICU1, MID1IP1, MIDEAS,
MIDN, MIER1, MIER2, MIGA2, MIIP, MINDY2, MINK1, MIR1236, MIR1237, MIR223, MIR223HG, MIR29B2CHG, MIR3064, MIR3620, MIR3667HG, MIR4517, MIR4639, MIR4668, MIR4761, MIR636, MIR6742, MIR6808, MIR6832, MIR6847, MIR6852,
MIR6875, MIR6890, MIR7109, MIR7111, MITF, MKI67, MKLN1, MKNK2, MKRN1, MKRN2, MKS1, MLEC, MLF2, MLH1, MLKL, MLLT1, MLLT10, MLLT6, MLST8, MLXIP, MMADHC, MMP17, MND1, MON1B, MON2,
MORC3, MORF4L1, MOV10, MPC1, MPG, MPHOSPH8, MPHOSPH9, MPP1, MPRIP, MPV17, MPZL1, MRC2, MRGBP, MROH1, MROH7-TTC4, MRPL12, MRPL16, MRPL2, MRPL20, MRPL21, MRPL27, MRPL28, MRPL37, MRPL38, MRPL4,
MRPL40, MRPL41, MRPL42, MRPL52, MRPL55, MRPL9, MRPS15, MRPS16, MRPS18A, MRPS26, MRPS5, MRPS7, MRRF, MRTO4, MSH2, MSH5, MSH5-SAPCD1, MSL1, MSMO1, MSTO2P, MTA1, MTA2, MTBP, MTCH1, MTCL1,
MTCL2, MTF2, MTFR1L, MTG1, MTHFD2L, MTHFR, MTMR14, MTMR4, MTO1, MTOR, MTREX, MTRR, MTSS2, MUC20-OT1, MUS81, MVD, MVK, MXD1, MXD3, MXD4, MXRA8, MYB, MYBBP1A, MYBL2, MYC,
MYDGF, MYH10, MYH9, MYLIP, MYNN, MYO18A, MYO18B, MYO19, MYO1C, MYO1D, MYO9B, MYPOP, MYRF, MYSM1, MZF1, NAA10, NAA15, NAA16, NAA20, NAA25, NAA40, NACA, NADK, NADSYN1, NAE1,
NAF1, NANS, NAP1L1, NAP1L1P1, NAPA, NAPB, NAPRT, NARF, NARS1, NARS2, NASP, NAT10, NAT9, NBAS, NBEAL2, NBPF11, NCAPD2, NCAPD3, NCAPG2, NCAPH2, NCBP1, NCBP2, NCBP3, NCKAP1, NCKAP1L,
NCKIPSD, NCLN, NCOA1, NCOA3, NCOA4, NCOR1, NCOR2, NCSTN, NDC1, NDC80, NDRG2, NDST2, NDUFA3, NDUFA9, NDUFAB1, NDUFAF6, NDUFB2, NDUFB9, NDUFS2, NDUFS3, NDUFS8, NDUFV1, NDUFV2, NECAB3, NECTIN2,
NEK1, NELFA, NELFB, NELFCD, NELFE, NEMF, NET1, NEU1, NEU3, NEURL4, NFAT5, NFATC2, NFATC2IP, NFATC3, NFE2, NFE2L2, NFIA, NFIC, NFKBIA, NFKBID, NFRKB, NFS1, NFYA, NGLY1, NIFK,
NIPA1, NIPAL3, NIPBL, NIPSNAP1, NISCH, NKAP, NKTR, NLRP1, NMD3, NME4, NMRAL1, NMT1, NMU, NOAZFP, NOC2L, NOC3L, NOL11, NOL12, NOL6, NOL7, NOL8, NOL9, NOLC1, NOM1, NONO,
NOP14, NOP16, NOP56, NOP58, NOSIP, NOTCH1, NPAT, NPC1, NPDC1, NPEPPS, NPIPA6, NPLOC4, NPRL2, NPRL3, NPTN, NR1H2, NR2C1, NR2C2, NR3C1, NR6A1, NRBP1, NRBP2, NRDC, NSD1, NSD2,
NSD3, NSL1, NSMF, NSUN2, NSUN5, NSUN5P1, NSUN6, NT5DC2, NTRK1, NUB1, NUCB1, NUCLEOLIN, NUDC, NUDCD2, NUDT21, NUDT4, NUDT5, NUF2, NUMA1, NUP107, NUP133, NUP153, NUP155, NUP160, NUP188,
NUP205, NUP210, NUP214, NUP35, NUP54, NUP85, NUP93, NUP98, NUSAP1, NVL, OAT, OCIAD1, ODC1, ODR4, OFD1, OGA, OGFR, OGT, OPA1, OPLAH, ORC1, ORC2, ORC4, OS9, OSBP,
OSBPL2, OSBPL3, OSBPL8, OTUD4, OTUD5, OTUD6B, OTUD7B, OTULIN, OVOL2, OXCT1, OXSR1, P3H1, P3H3, P4HA1, P4HA2, P4HB, PA2G4, PAAF1, PABPC1, PABPC1L, PABPC4, PABPN1, PACSIN2, PAFAH1B2, PAIP1,
PAK1IP1, PAN2, PANK2, PANK4, PAPLN, PAPOLA, PARN, PARP1, PARP2, PARP6, PARVB, PATL1, PAXBP1, PAXX, PBK, PBX2, PCCB, PCED1A, PCGF2, PCGF3, PCM1, PCNT, PCNX3, PCOLCE, PCSK7,
PCSK9, PCYT1A, PCYT2, PDAP1, PDCD6, PDCD6-AHRR, PDCD6IP, PDE4A, PDE4DIPP2, PDIA5, PDK1, PDLIM7, PDPR2P, PDS5A, PDS5B, PDXDC1, PDXDC2P, PDXDC2P-NPIPB14P, PDXK, PEAK1, PEDS1, PEDS1-UBE2V1, PELP1, PER1, PES1,
PEX19, PEX26, PFAS, PFDN4, PFKFB3, PFKFB4, PFKL, PFKM, PFKP, PFN1, PGAM1, PGAP6, PGBD1, PGD, PGGHG, PGK1, PGP, PGPEP1, PHACTR4, PHAF1, PHF1, PHF12, PHF14, PHF19, PHF2,
PHF20, PHF21A, PHF5A, PHF8, PHIP, PHKB, PHKG2, PHPT1, PHRF1, PHTF2, PI4KA, PI4KAP1, PI4KAP2, PI4KB, PIAS1, PIAS3, PICALM, PIDD1, PIEZO1, PIF1, PIGG, PIGQ, PIGS, PIH1D1, PIK3CB,
PIK3CD, PIK3CG, PIK3R2, PIKFYVE, PILRB, PIM1, PIM3, PIP5K1C, PISD, PITHD1, PITPNB, PITPNM1, PITPNM2, PITRM1, PJA2, PKD1, PKD1P1, PKD1P6, PKD1P6-NPIPP1, PKM, PKMYT1, PKN2, PKP3, PKP4, PLA2G6,
PLCB2, PLCD1, PLCG1, PLD3, PLEC, PLEKHA2, PLEKHB2, PLEKHG2, PLEKHG4, PLEKHH3, PLEKHJ1, PLEKHM2, PLIN3, PLK1, PLOD1, PLOD3, PLPPR2, PLRG1, PLXNA1, PLXNA3, PLXNB2, PMF1, PMF1-BGLAP, PMM2, PMPCA,
PMS1, PMS2CL, PNCK, PNKP, PNN, PNO1, PNP, PNPLA2, POFUT2, POGK, POGZ, POLA1, POLA2, POLD1, POLD2, POLD4, POLDIP3, POLE, POLG, POLG2, POLGARF, POLH, POLK, POLL, POLN,
POLR1A, POLR1C, POLR2A, POLR2B, POLR2C, POLR2E, POLR2H, POLR2J4, POLR3A, POLR3D, POLR3E, POLR3K, POLRMT, POM121, POM121C, POMGNT1, POMP, POMT1, POR, POTEE, POU2F1, PPAN, PPAN-P2RY11, PPARGC1B, PPAT,
PPDPF, PPFIA1, PPFIA4, PPIA, PPIE, PPIF, PPIG, PPIH, PPIL2, PPIP5K2, PPM1F, PPME1, PPOX, PPP1CB, PPP1R10, PPP1R12A, PPP1R12B, PPP1R12C, PPP1R13L, PPP1R15A, PPP1R16A, PPP1R21, PPP1R9B, PPP2R1B, PPP2R3B,
PPP2R5D, PPP2R5E, PPP3CC, PPP4C, PPP4R2, PPP4R3A, PPP4R3B, PPP6R1, PPP6R2, PPP6R3, PPT2, PPT2-EGFL8, PPTC7, PRAME, PRC1, PRDM2, PREB, PREPL, PRKAB1, PRKAB2, PRKAR1A, PRKCSH, PRKDC, PRKRIP1, PRMT1,
PRMT2, PRMT2IP, PRMT5, PRMT7, PRP4K, PRPF31, PRPF38A, PRPF38B, PRPF39, PRPF40A, PRPF6, PRPF8, PRPSAP2, PRR13, PRR14, PRRC1, PRRC2A, PRRC2B, PRRC2C, PRSS21, PSAP, PSMA1, PSMA3, PSMA3-AS1, PSMA4,
PSMA5, PSMA6, PSMB1, PSMB2, PSMB4, PSMB7, PSMC2, PSMC3, PSMC4, PSMC5, PSMC6, PSMD1, PSMD10, PSMD11, PSMD12, PSMD13, PSMD2, PSMD5, PSMD6, PSMD7, PSMD8, PSMD9, PSME3, PSME4, PSMG2,
PSMG3, PSRC1, PTBP1, PTBP2, PTBP3, PTCD1, PTCD3, PTGES3L, PTGES3L-AARSD1, PTGS1, PTK2, PTK2B, PTMS, PTOV1, PTP4A3, PTPN1, PTPN12, PTPN23, PTPN7, PTPRA, PTPRS, PTPRVP, PTS, PTTG1, PTTG1IP,
PUF60, PUM1, PVR, PVRIG2P, PWWP3A, PXK, PXN, PYCR1, PYCR2, QARS1, QPRT, QSOX2, QTGAL, R3HDM2, R3HDM4, RAB11B, RAB11FIP1, RAB24, RAB3GAP1, RAB3GAP2, RAB5A, RAB5B, RAB5C, RABGAP1L, RABL6,
RAC1, RACGAP1, RACK1, RAD23A, RAD50, RAD51, RAD54L, RAD9A, RAE1, RAF1, RALBP1, RALGDS, RAN, RANBP1, RANBP10, RANBP3, RANGAP1, RAP1GAP, RAPGEF2, RAPGEF6, RARS2, RASA1, RASA2, RASA3, RASGEF1A,
RASGRP2, RASSF1, RAVER1, RB1CC1, RBAK, RBAK-RBAKDN, RBBP4, RBBP5, RBBP6, RBCK1, RBFA, RBIS, RBL2, RBM10, RBM12B, RBM14-RBM4, RBM15, RBM17, RBM19, RBM22, RBM25, RBM26, RBM27, RBM28, RBM3,
RBM33, RBM38, RBM39, RBM4, RBM41, RBM5, RBM6, RBM8A, RBMX, RBPJ, RBSN, RC3H1, RCC1L, RCC2, RCCD1, RCE1, RCHY1, RCL1, RCN2, RCOR1, RDH13, RECQL4, RECQL5, REEP4, REL,
RELA, RELN, RENBP, REPIN1, RERE, RETREG3, REV1, REXO1, RFC1, RFC2, RFC3, RFC5, RFESD, RFNG, RFWD3, RFX1, RFXANK, RGL2, RGS14, RHAG, RHBDF1, RHBDL1, RHOA, RHOBTB3, RHOC,
RHOF, RHOQ, RHOT1, RHOT2, RHPN1, RIC8A, RICTOR, RIF1, RILP, RILPL1, RIMKLB, RINT1, RIOK1, RIOK3, RIPOR3, RIT1, RLF, RMND5B, RN7SKP173, RNA5-8SP6, RNF10, RNF103, RNF103-CHMP3, RNF114, RNF115,
RNF123, RNF126, RNF138, RNF145, RNF149, RNF157, RNF168, RNF207, RNF213, RNF214, RNF215, RNF216, RNF220, RNF24, RNF31, RNF4, RNF40, RNF44, RNF7, RNH1, RNMT, RNPEP, RNPS1, RNU6-1, RNU6-13P,
RNU6-31P, RNU6-32P, RNU6-33P, RNU6-36P, RNU6-39P, RNU6-3P, RNU6-42P, RNU6-45P, RNU6-4P, RNU6-6P, RNU6-7, RNU6-8, RNU6-9, ROGDI, RPAIN, RPL10, RPL10A, RPL12, RPL13, RPL13A, RPL15, RPL17, RPL17-C18orf32, RPL18, RPL21,
RPL23, RPL23A, RPL24, RPL27, RPL29, RPL3, RPL34, RPL36, RPL36A, RPL36A-HNRNPH2, RPL37, RPL37A, RPL41, RPL5, RPL6, RPL7, RPL7A, RPL7L1, RPL9, RPLP0, RPLP1, RPN1, RPP21, RPS12, RPS13,
RPS14, RPS17, RPS18, RPS19, RPS19BP1, RPS2, RPS20, RPS21, RPS24, RPS27A, RPS28, RPS3, RPS6KA1, RPS6KA4, RPS6KB1, RPS6KB2, RPS6KC1, RPS7, RPS9, RPSA, RPTOR, RRAGC, RRBP1, RREB1, RRM2,
RRN3, RRP1, RRP1B, RRP36, RRP8, RSAD1, RSBN1L, RSF1, RSKR, RSL24D1, RSPRY1, RSRC2, RTCA, RTF1, RTL10, RTN4, RUFY1, RUSC1, RUSF1, RXRB, S100A13, S100PBP, SACK1A, SACK1D, SAE1,
SAFB, SAFB2, SAMD4B, SAMSN1, SAP30BP, SARNP, SART1, SART3, SASS6, SAT2, SBF1, SBNO2, SCAF11, SCAF4, SCAMP2, SCAMP4, SCAP, SCARB1, SCARF1, SCART1, SCD, SCFD1, SCNM1, SCO1, SCP2,
SCRIB, SCYL1, SDE2, SDF2L1, SDF4, SDHA, SDHAP1, SDHAP2, SDHAP4, SEC13, SEC14L1, SEC16A, SEC22B, SEC22C, SEC23A, SEC23B, SEC23IP, SEC24A, SEC24B, SEC24C, SEC24D, SEC31A, SEC31B, SEC61A1, SEC61G,
SEC63, SELENBP1, SELENOF, SELENOI, SELENOK, SELENON, SELENOO, SELENOW, SEM1, SEMA4B, SEMA4C, SEMA7A, SENP1, SENP2, SENP3, SEPTIN5, SEPTIN6, SEPTIN7, SEPTIN7P14, SERBP1, SERF2, SERINC1, SERPINB9, SERPINF1, SERPINH1,
SERTAD3, SESN2, SETD1A, SETD2, SETD4, SETD5, SETDB1, SF1, SF3A2, SF3A3, SF3B1, SF3B2, SF3B3, SFI1, SFT2D1, SFT2D2, SFXN1, SGMS1, SGSM2, SGSM3, SGTA, SH2B1, SH3BP5, SH3BP5L, SH3GL1,
SH3GLB2, SHARPIN, SHC1, SHCBP1, SHKBP1, SHMT2, SHOX2, SHPRH, SIDT2, SIK3, SIN3A, SIN3B, SIPA1, SIRAL2, SIRT7, SKA1, SKA3, SKI, SKIC2, SLBP, SLC10A3, SLC11A2, SLC12A4, SLC12A7, SLC16A1,
SLC18B1, SLC19A1, SLC19A2, SLC1A5, SLC20A1, SLC25A1, SLC25A10, SLC25A25, SLC25A29, SLC25A3, SLC25A37, SLC25A39, SLC25A40, SLC25A42, SLC26A6, SLC29A1, SLC29A2, SLC2A1, SLC2A3, SLC2A4RG, SLC30A10, SLC35B1, SLC35E2B, SLC35H1, SLC37A3,
SLC38A1, SLC38A2, SLC38A5, SLC39A7, SLC3A2, SLC40A1, SLC43A1, SLC43A3, SLC4A2, SLC5A6, SLC66A1, SLC6A8, SLC6A9, SLC71A1, SLC71A2, SLC75A1, SLC7A5, SLC8B1, SLC9A8, SLK, SLU7, SMAP2, SMARCA4, SMARCA5, SMARCAD1,
SMARCC1, SMARCC2, SMARCD1, SMARCD2, SMC1A, SMC3, SMC4, SMC6, SMCHD1, SMG1, SMG5, SMG7, SMG9, SMIM29, SMPD4, SMPD4BP, SMTN, SMURF1, SMYD2, SMYD3, SNAI1, SNAP47, SNAPC4, SND1, SNHG1,
SNHG12, SNHG15, SNHG16, SNHG17, SNHG21, SNHG29, SNHG7, SNHG8, SNORD3B-1, SNORD88B, SNRNP200, SNRNP25, SNRNP40, SNRNP48, SNRNP70, SNRPA1, SNRPB, SNRPC, SNRPF, SNW1, SNX1, SNX5, SNX6, SNX9, SOCS2,
SOD1, SON, SORD, SORT1, SOS1, SOX2-OT, SP100, SP140L, SPAG5, SPAG9, SPC24, SPEN, SPG11, SPG7, SPHK1, SPIRE1, SPOUT1, SPPL2B, SPSB3, SPTA1, SPTB, SPTBN1, SPTBN2, SPTY2D1, SQSTM1,
SRA1, SRCAP, SREBF1, SREBF2, SREK1, SRF, SRGAP2, SRP19, SRP68, SRP72, SRPK1, SRPK2, SRPRA, SRRM1, SRRM2, SRRT, SRSF1, SRSF11, SRSF2, SRSF3, SRSF5, SRSF6, SRSF9, SS18, SS18L1,
SS18L2, SSR3, SSX3, ST3GAL2, ST6GALNAC1, ST6GALNAC4, STAG2, STAG3L5P-PVRIG2P-PILRB, STARD3, STARD4, STARD9, STAT2, STAT5A, STAT5B, STAT6, STIL, STING1, STIP1, STK11, STK25, STK26, STK38, STRBP, STRIP1, STRIP2,
STRN, STRN4, STT3A, STUB1, STX10, STX16, STX16-NPEPL1, STX2, STX5, STX6, STX7, STXBP2, STXBP5, SUCLG1, SUCO, SUGP1, SUGP2, SUGT1P4-STRA6LP-CCDC180, SUN1, SUN2, SUPT16H, SUPT20H, SUPT5H, SUPT6H, SUPT7L,
SURF4, SURF6, SUV39H2, SYMPK, SYNGR2, SYNJ1, SYNJ2, SYVN1, SZT2, TAB1, TACC1, TACC3, TACO1, TADA2A, TAF1, TAF10, TAF15, TAF1A, TAF1C, TAF1D, TAF4B, TAF6, TAF8, TAFAZZIN, TAL1,
TALDO1, TAMM41, TANGO2, TAOK2, TAPT1, TARBP1, TARBP2, TARDBP, TARS2, TBC1D13, TBC1D15, TBC1D20, TBC1D22B, TBC1D23, TBC1D9B, TBCD, TBCK, TBL3, TBP, TBX1, TBX18, TCERG1, TCF12, TCF20, TCF25,
TCF3, TCIRG1, TCOF1, TCP1, TDP2, TEAD1, TEC, TECR, TEDC2, TELO2, TEPSIN, TERF2, TESC, TET1, TET3, TEX22, TFAM, TFDP2, TFE3, TFPI, TFR2, TFRC, TGS1, THAP12, THAP7,
THAP9-AS1, THOC1, THOC2, THOC5, THOP1, THRAP3, THUMPD1, THUMPD3, TIA1, TICRR, TIMCC, TIMELESS, TIMM23, TIMM23B-AGAP6, TIMM44, TIMM50, TJAP1, TJP1, TJP2, TK1, TKT, TLE3, TLE5, TLK1, TLK2,
TLN1, TM9SF2, TM9SF3, TMA16, TMBIM1, TMBIM6, TMC6, TMCO1, TMED9, TMEM120B, TMEM138, TMEM14B, TMEM161A, TMEM179B, TMEM181, TMEM183A, TMEM184B, TMEM201, TMEM209, TMEM214, TMEM245, TMEM248, TMEM259, TMEM268, TMEM39A,
TMEM39B, TMEM41B, TMEM44, TMEM63A, TMEM68, TMEM86B, TMEM94, TMF1, TMPO, TMSB4X, TMUB1, TNFRSF10B, TNFSF9, TNIK, TNIP1, TNIP2, TNKS, TNKS2, TNPO1, TNPO2, TNPO3, TNRC6A, TNRC6B, TNS1, TNXB,
TOB1, TOM1L2, TOMM40, TONSL, TOP1, TOP1MT, TOP2A, TOP2B, TOP3A, TOP3B, TOPBP1, TOR1AIP1, TOX4, TP53, TP53BP1, TP53BP2, TPCN1, TPD52L2, TPM2, TPM3, TPM4, TPP2, TPR, TPRA1, TPST2,
TPT1, TPTEP2-CSNK1E, TPX2, TRA2B, TRAF2, TRAF4, TRAF7, TRAFD1, TRAK1, TRAM1, TRAM2, TRAP1, TRAPPC10, TRAPPC12, TRAPPC3, TRAPPC8, TREX2, TRIB2, TRIB3, TRIM11, TRIM13, TRIM24, TRIM25, TRIM27, TRIM28,
TRIM33, TRIM39-RPP21, TRIM41, TRIM44, TRIM5, TRIM65, TRIP10, TRIP12, TRIP6, TRMT1, TRMT11, TRMT2A, TRMT44, TRMU, TRNAU1AP, TROAP, TRPC4AP, TRPM4, TRPM7, TRRAP, TRUB2, TSC1, TSC2, TSC22D1, TSC22D2,
TSLIG1, TSN, TSNARE1, TSPAN14, TSPAN4, TSR1, TTBK2, TTC14, TTC17, TTC21B, TTC3, TTC31, TTC38, TTC4, TTF1, TTF2, TTI1, TTLL12, TTLL3, TUBA1B, TUBA1C, TUBA4A, TUBB, TUBB2A, TUBB4B,
TUBE1, TUBG1, TUBGCP2, TUBGCP3, TUBGCP4, TUBGCP6, TUFM, TUSC3, TUT4, TXLNA, TXNDC11, TXNDC5, TXNIP, TXNRD1, TXNRD2, TYK2, U2AF1L4, U2AF2, U2SURP, U6, UAP1L1, UBA1, UBA3, UBA6, UBAC1,
UBAP1, UBAP2, UBAP2L, UBE2A, UBE2D2, UBE2D3, UBE2F, UBE2F-SCLY, UBE2I, UBE2J2, UBE2M, UBE2O, UBE2Q1, UBE2Q2, UBE2S, UBE2T, UBE3B, UBE3C, UBE4A, UBE4B, UBL4A, UBL5, UBN1, UBN2, UBQLN1,
UBQLN4, UBR1, UBR2, UBR3, UBR4, UBR5, UBTF, UBXN11, UBXN4, UBXN6, UBXN7, UCHL3, UCHL5, UCKL1, UCP2, UFD1, UGCG, UGGT1, UHMK1, UHRF2, UIMC1, ULK1, ULK3, UNC119, UNC13D,
UNC45A, UNK, UPF1, UPF3B, UQCC6, UQCR11, UQCRC1, UQCRC2, URB1, UROS, USF1, USF2, USO1, USP10, USP14, USP15, USP16, USP19, USP20, USP21, USP22, USP24, USP28, USP3, USP33,
USP34, USP36, USP37, USP38, USP39, USP4, USP45, USP48, USP6NL, USP8, USP9X, UTP15, UTP18, UVSSA, VAMP2, VARS2, VASP, VBP1, VCF1, VCL, VCP, VDAC1, VEGFA, VILL, VIRMA,
VMP1, VPS13A, VPS13B, VPS13C, VPS13D, VPS28, VPS29, VPS33B, VPS39, VPS41, VPS45, VPS4A, VPS52, VPS53, VRK3, VSIG10L, VTA1, VWDE, WAC, WARS2-AS1, WASH2P, WASH7P, WASH8P, WASH9P, WASHC1,
WASL, WBP11, WBP2, WDR1, WDR11, WDR12, WDR13, WDR18, WDR27, WDR3, WDR33, WDR36, WDR4, WDR43, WDR45B, WDR46, WDR48, WDR5, WDR55, WDR59, WDR62, WDR70, WDR74, WDR75, WDR77,
WDTC1, WEE1, WIPF3, WIZ, WNK1, WNK4, WRN, WSB1, WT1, WTAP, WWP1, XAB2, XBP1, XPC, XPNPEP1, XPO1, XPO4, XPO5, XPO6, XPO7, XPR1, XRCC5, XRCC6, XRN1, XRRA1,
XYLB, YARS1, YBX3, YDJC, YEATS2, YIF1B, YIPF3, YIPF6, YJEFN3, YJU2B, YLPM1, YME1L1, YPEL3, YTHDC1, YTHDF1, YTHDF2, YTHDF3, YWHAB, YY1AP1, ZBTB17, ZBTB40, ZBTB40-IT1, ZBTB41, ZC3H12A, ZC3H13,
ZC3H18, ZC3H3, ZC3H4, ZC3H7A, ZC3H7B, ZC3HAV1, ZCCHC8, ZDHHC17, ZDHHC18, ZDHHC5, ZDHHC7, ZDHHC8, ZEB2, ZFC3H1, ZFP36L2, ZFP62, ZFPL1, ZFPM1, ZFR, ZFX, ZFYVE16, ZFYVE19, ZFYVE27, ZFYVE28, ZFYVE9,
ZGPAT, ZMAT2, ZMIZ1, ZMIZ2, ZMYM1, ZMYM2, ZMYM3, ZMYM4, ZMYND19, ZMYND8, ZNF106, ZNF117, ZNF12, ZNF143, ZNF207, ZNF266, ZNF267, ZNF274, ZNF276, ZNF282, ZNF292, ZNF316, ZNF318, ZNF326, ZNF331,
ZNF333, ZNF335, ZNF384, ZNF431, ZNF451, ZNF496, ZNF507, ZNF512, ZNF512B, ZNF513, ZNF518B, ZNF529, ZNF587B, ZNF593, ZNF598, ZNF609, ZNF638, ZNF678, ZNF687, ZNF692, ZNF7, ZNF721, ZNF746, ZNF76, ZNF767P,
ZNF775, ZNF783, ZNF785, ZNF792, ZNF800, ZNG1B, ZPR1, ZRSR2, ZSCAN12, ZSCAN25, ZSWIM8, ZUP1, ZWINT, ZYG11A, ZYG11B, ZYX, ZZZ3
